Radicular Pain
Homo sapiens, Harmonizome dataset DisGeNET Gene-Phenotype Associations

Link: https://www.disgenet.org/browser/0/1/0/C0278147
Set type: phenotype
Association: gene-phenotype associations curated from genetic association studies
Measurement: genetic association by data aggregation from genome-wide association and other genetic association studies

Genes (20):
AHSA1, AIMP2, CALCA, CRK, CXCL8, GRAP2, IFNG, IL1A, IL1B, IL1RN, IL33, IL6, MAPK1, MAPK14, OPRM1, POLDIP2, PTGS2, RNF19A, SPARC, TNF
